Gene set: CPSF3
Species: Homo sapiens
Database: Harmonizome dataset Pathway Commons Protein-Protein Interactions
Description: cleavage and polyadenylation specific factor 3, 73kDa. This gene encodes a member of the metallo-beta-lactamase family. The encoded protein is a 73kDa subunit of the cleavage and polyadenylation specificity factor and functions as an endonuclease that recognizes the pre-mRNA 3'-cleavage site AAUAAA prior to polyadenylation. It also cleaves after the pre-mRNA sequence ACCCA during histone 3'-end pre-mRNA processing. [provided by RefSeq, Oct 2012] (NCBI Entrez Gene Database, 51692)
Link: http://www.ncbi.nlm.nih.gov/gene/51692
Set type: interacting protein
Association: protein-protein associations from low-throughput or high-throughput protein-protein interaction data
Measurement: association by data aggregation

Genes (894):
NUP35, HBS1L, EXOSC6, SNRPD2, TUBB, CTNNA1, HADHB, NUP188, UPF1, GPS2, HSPB1, NRG1, KPNA2, RPL26, LIMS1, GMPS, SQSTM1, MYBBP1A, SEC31B, PABPC1, PDLIM7, NUP37, EEF1A1, MPG, EHMT1,
IPO9, DDX55, MVP, TPX2, UBA5, TNPO1, DDX1, EPS8L2, GSPT1, ELF2, SPEN, KMT2D, TSG101, ATR, GNB3, NUP54, MARS1, PARVB, BZW2, RFC3, SNRPD3, STAT3, NCOR2, DDX5, BCL7C,
RPL31, IARS1, CTR9, EIF2S1, RPS28, AP1B1, YY1, RARS1, RPS6KB2, HMGB3, H4C6, HSP90AB1, EIF2B4, NAA38, TUBA3E, PRKDC, BID, BUB1B, SETX, SRRM2, DYNC1H1, USP39, CDC5L, PRPF40A, TSLIG3B,
TRMT2A, HNRNPH3, PPFIA1, ETF1, MAGEE2, RAD21, CDC20, LRPPRC, NDC80, SMARCC2, POLR1E, DDX21, TUBA4A, NOB1, EIF4A3, SHOC2, RBMX, EIF4H, RBM22, LSM6, TRMT112, MSH6, SNRPE, RPL13, METTL13,
SF3A2, TUBA1C, SEPTIN9, LRRC1, POM121, WRNIP1, AFG2A, SIRT7, DARS1, NUF2, SRSF7, EIF3E, MTA2, PWP1, INTS8, POLD2, TUBG1, RFC1, RPS2, LSM7, API5, POLR2A, ARGLU1, HSPA5, MPO,
WDR33, CCT3, ZC3HAV1, PNN, AIMP2, VPS51, RBM27, AURKA, RBM7, HSD17B4, RBBP4, DYNC1LI2, RPS29, RBM45, NPM1, DDX46, DHX15, FHOD1, HUWE1, PSMC2, NR2C2, BARD1, SSUH2, LSM14A, AIMP1,
IK, RAMAC, NSRP1, RUVBL2, EEF1E1, SFI1, POLE, HNRNPA1, LUC7L2, AHNAK, PUF60, G3BP2, BZW1, EXOC3, GTF3C1, SF3B4, BUD31, EXOC7, VPS36, DEPDC7, U2SURP, RAD18, DBR1, MTHFD1, KIF2C,
CHD7, PSMD11, PFKP, NIBAN2, INTS13, GSDME, STAG1, BUD23, DDX23, NUP107, MED16, RPS13, INTS3, SNRPA, NELFB, ARHGEF2, MLKL, SNX2, ANLN, NUP133, FAF1, RBM10, KNL1, SHMT2, CHD3,
CNOT12, TRIP12, EIF3G, MYH9, LRWD1, TUBGCP3, PDCD6IP, XRCC1, TRIP13, EIF3B, SMARCB1, LMO7, RIOK1, ARHGEF1, PPP1CA, PSMC3, TPR, WWOX, SRSF5, ELAVL1, SRSF2, EXOC4, EIF2D, CAMK2G, SEC23A,
MED4, SRSF1, SF3B1, TUBB3, ARID1A, PLEC, VIM, NOLC1, DRG1, MATR3, POLD1, LARS1, PURA, NR2F6, GEMIN5, HDLBP, SUPT4H1, SMARCAD1, TAF5L, HNRNPL, USP10, RPL23A, COPG1, MARK2, ACLY,
APBB1IP, SF3A1, SSB, BABAM1, AFG2B, KIF11, RPS7, MAP2K7, DHX8, TUBB1, YEATS4, GNAS, TNFAIP2, SUGT1, CHD1L, SHROOM3, PELO, POLDIP3, HNRNPA0, ZRANB2, CNBP, NIPBL, KTI12, ANAPC1, HNRNPR,
GATAD2B, CNOT1, EIF3L, SUB1, RFC4, DCTN2, MYO15B, SRSF11, ROCK2, VASP, TRMT1L, MAP2K2, COPB2, TLN2, SLIRP, NONO, USP24, PSMD13, EHHADH, POLR2E, GTF3C2, RBM17, RANGAP1, EIF3H, CAPG,
NBN, RNMT, CDC73, DDX47, CPSF4, RPS4X, ORC2, PRP4K, NUCLEOLIN, PRMT1, FASN, TMPO, RPS24, COPA, SNRPD1, DDX17, CIRBP, IPO5, RPL23, CFAP410, EFTUD2, CCT5, HSPA8, KDM1A, DCTN1,
NUP42, STAG2, DNM2, SNRNP200, RAD50, FANCD2, OLA1, HSP90B1, ERH, SUPV3L1, GSTK1, PAXIP1, MBD3, MORF4L2, EIF2S2, MAGED2, STRAP, RBM26, SMC1A, EIF4G2, RACGAP1, CARD10, ZBTB7C, FUS, KPNB1,
UMPS, LAS1L, UHRF1, RFX1, DOCK2, COPB1, MLH1, ELP1, ITPK1, RTCB, EXOSC10, NUP205, DOCK1, SNX12, DIDO1, COPG2, DNAJA1, PRRC2A, EBNA1BP2, KIFBP, RPS12, FANCI, UBL4A, GOLGB1, CCT2,
PSMD2, ORC3, PPP2R1B, AKAP8, PIK3R4, DHX9, BCAS2, LDLRAP1, RALY, RPS15A, XPO6, PSMD3, CDK1, RPS10, HTATSF1, HNRNPA3, VRK1, KIF4A, LMNA, PKP3, DNAJC13, PSMC4, PELP1, MPP2, NSF,
TIAL1, PLRG1, ETV6, SRP19, RPS26, LEO1, DIS3, RPS3A, SERBP1, ENAH, CTNND1, RBM12, CDK9, IQGAP1, ABCF3, TSN, CLASP1, UBC, HIRA, ARCN1, RPS17, PAPOLA, CDC27, NCOR1, CDK3,
SMN2, ABCF1, PIP5K1A, TSLIG3A, VPS33A, RECQL, SF3B3, RAVER1, FYTTD1, PHGDH, SPTBN1, TIA1, TRIM21, RASAL3, ACIN1, GCN1, PCBP1, DOCK8, DNM1L, PRKAG1, TBL1XR1, COPS6, TOX4, RBBP7, TUBGCP2,
CSE1L, LRRC47, KCNAB2, CCNB1, LENG9, THRAP3, HIP1R, GEMIN6, DDX6, CCT4, CAND1, EIF3M, RPL37, BRIX1, SNRNP70, ANAPC2, YLPM1, KIF27, SRSF3, MORF4L1, GTF3C4, MAP2K4, EIF3I, POLD3, TARDBP,
PSMC1, HDAC2, RXRB, HNRNPLL, BRD8, GAPDH, TAF9, MTHFD1L, CDC16, NFIC, YTHDF2, RBM39, POLR3E, BRD7, SMC2, SNAPC4, RPS8, DTYMK, NUP153, NUP160, RPL27A, PRCC, INTS1, HMGB2, YBX3,
RPL4, CDKN2AIP, RPL7A, EIF4A1, VPS33B, ILF2, AURKB, HAUS7, PCNT, WIZ, GTF3C5, DIAPH1, COPS5, KHDRBS1, YTHDF3, NXF1, TRMT6, TWF1, GTPBP4, TANC2, GNA14, EHD4, SYMPK, EIF3F, EIF3A,
UBE2Q1, RFX5, RPLP0, NUP93, AP3B1, RPL17, NUP155, GTF3C3, PUM1, CPSF1, SREK1, SUPT16H, PSMC5, PFKM, INTS6, RFC5, PSPC1, DSP, HNRNPH1, RPL6, ZC3HC1, UCHL5, CNOT3, SEC23B, AQR,
KHSRP, EXOC1, RPS23, MED12L, RANBP2, KPNA1, YWHAG, NUP98, SRP54, SND1, POLR1C, RPL24, TRIM25, USO1, PRPF3, RPL36A, TMOD3, PARVA, RCOR1, DDX39B, PSMD1, PARP4, MAP4, PCBP2, DDX39A,
CNOT10, SMARCD1, PARP1, DDX19A, SUPT5H, PPP2R1A, YTHDC2, NUP214, SNW1, GTF2I, NUDT21, SMC3, RBM14, SPTAN1, EIF5B, ERCC1, PRPF19, U2AF2, UBE2M, RNF32-DT, NUDT16, BUB3, EXOC2, SYNCRIP, MTA3,
MTREX, FXR1, SART1, HNRNPA2B1, NUP210, BUB1, PKN2, G3BP1, UNC45A, INTS12, GTPBP1, NR2F2, SNRPA1, PSMC6, TXN, DOCK5, BAZ1A, CHERP, ZNF787, SRP68, RPL3, PAK1, UBE2N, WAPL, EIF4A2,
STK24, RBM15, EXOC5, TRUB1, MTDH, CPSF6, CPNE3, TAF12, CELF2, LDHB, EIF3D, PAF1, PLK1, RPL22, CLINT1, CPSF7, SFPQ, TRMT61A, EEFSEC, SIN3A, COPS3, KARS1, SCYL2, ARF4, HIC2,
CSTF2, RNF17, RING1, RPL38, TAOK1, CCT7, CSTF3, PTBP3, AICDA, SRRT, RPS18, ANAPC7, SNRNP40, SHC1, PSMD12, SMARCA5, ILF3, FUBP1, ALYREF, HSPA12A, EHD1, PPM1D, EDC4, THOC2, RPL8,
YWHAE, NUP43, HNRNPDL, RPS19, RPL35, PRPF6, PUM2, RNF130, RPL36, PTBP2, SNUPN, NCAPH, SRSF6, ACTR2, TRRAP, XRCC5, TBP, PUS7L, ACTL6A, SRP14, EIF3C, ADNP, RAE1, MACF1, ERCC6L,
DDX41, RBM4, MAP2K3, LARP1, TUFM, IPO7, PBRM1, NF1, EPPK1, NFKB2, XRCC6, KCNAB1, HSP90AA1, SEPTIN7, ARFGEF2, THAP1, RTRAF, GULP1, ARFIP1, TUT1, POGZ, DYNC1LI1, PUS7, CCT8, SENP3,
SF3B2, HNRNPF, CHD4, MDC1, CSDE1, NUP88, LIG3, DDB1, DDX42, USP48, NELFCD, ZNF326, SMC4, GEMIN4, EMG1, PRPF8, KANSL1, ARF5, EPRS1, SMARCE1, SCAF11, DIAPH3, HNRNPK, ECT2, CAPRIN1,
CLP1, PABPC4, TUBB4B, MELK, FEN1, RNF2, EIF4G1, EIF3K, PAK4, TTK, KIF21A, ILK, ANXA7, ARAP1, CKAP5, DDX19B, RPS25, SRP72, XPO5, THOC1, FIP1L1, DMAP1, TUBGCP4, TRIM28, EIF2S3,
UBD, NCAPD2, BTAF1, HDAC1, ZFP91, HNRNPC, SMARCA2, LSM2, GATAD2A, ATM, CCNT1, RPS11, EWSR1, BLM, RPS6KA4, MRE11, TRAP1, CUL1, LDHA, NUP50, CHD8, QARS, BCLAF1, RUVBL1, NUDC,
UBE2S, CCT6A, SRRM1, NUP62, HNRNPD, HMGB1, RPS6, RBBP5, CDC23, ACTR1A, HNRNPAB, DPF2, CDK12, ACTB, ERAL1, RPS14, POLR3D, CAPZA1, ASF1A, NUP85, RPL12, DAZAP1, SUMO1, CTTN, HLTF,
SNRPB2, PICALM, HELLS, SRSF4, OXSR1, HNRNPM, NCAPG, SMCHD1, LSM3, WDR18, NSUN5, RPS3, EIF4B, BRD4, SMARCC1, ATRX, HNRNPU, MDN1, HSPD1, GTF2B, PTBP1, MCM3, RPL19, MAP1S, RFC2,
MSH2, ANXA11, NACC1, SCAF8, PNO1, HSPA9, TLN1, CSTF1, PSTPIP2, MED12, MAP7, DDX3X, CHEK1, CSK, ZNF638, SF3A3, RRAGA, PCF11, SCRIB, CCAR1, SRP9, TAF15, UPF2, SEH1L, AAAS,
SEC24C, NAT10, TCP1, UBN1, HSPA6, PABPN1, CWC15, LRRC40, BRD2, EPB41L3, CPSF2, WDR5, U2AF1, FERMT1, NUP58, RIF1, XRN2, MAD1L1, STAB1
